Organism: Homo sapiens
Source: miEAA, GO Annotations mature

microRNAs (1):
hsa-miR-19a-3p

microRNA set: B cell activation (GO:0042113)
